GO term: regulation of filamentous growth of a population of unicellular organisms in response to starvation
Species: Candida albicans SC5314
Database: Gene Ontology annotations
Description: Any process that modulates the frequency, rate or extent of filamentous growth of a population of unicellular organisms in response to starvation.
Identifier: GO:1900434
Parent terms: is a regulation of response to nutrient levels; is a regulation of response to stress; is a regulation of filamentous growth of a population of unicellular organisms
Regulates: regulates filamentous growth of a population of unicellular organisms in response to starvation
Child terms with annotated genes: positive regulation of filamentous growth of a population of unicellular organisms in response to starvation (26)
Aspect: biological process
Evidence codes: IMP mutant phenotype

Genes annotated directly (1):
- VMA7 (H(+)-transporting V1 sector ATPase subunit F): acts upstream of or within, IMP PMID:15870472

Further genes annotated to more specific terms (26):
- AFT2 (Aft2p)
- ASH1 (DNA-binding transcription repressor)
- CEK1 (mitogen-activated serine/threonine-protein kinase)
- CLA4 (serine/threonine protein kinase)
- CPH1 (homeodomain family transcription factor)
- CRZ1 (DNA-binding transcription factor)
- CSH3 (Csh3p)
- CST20 (mitogen-activated protein kinase kinase kinase kinase)
- CYR1 (adenylate cyclase)
- EFG1 (KilA-N domain-containing central transcriptional regulator EFG1)
- GPA2 (guanine nucleotide-binding protein subunit alpha)
- GST2 (glutathione S-transferase GST2)
- HAP5 (Hap5p)
- HDA1 (histone deacetylase)
- HST7 (mitogen-activated protein kinase kinase)
- MKC1 (mitogen-activated serine/threonine-protein kinase)
- NIK1 (Nik1p)
- SCH9 (serine/threonine protein kinase)
- SIT4 (type 2A-related serine/threonine-protein phosphatase)
- SKN7 (kinase-regulated stress-responsive transcription factor)
- SNF5 (Snf5p)
- SPT6 (chromatin-remodeling histone chaperone)
- SRR1 (Srr1p)
- SSK1 (mitogen-activated protein kinase kinase kinase)
- TPK2 (cAMP-dependent protein kinase catalytic subunit)
- UME6 (Zn(II)2Cys6 transcription factor UME6)
